# MAFG (MAF bZIP transcription factor G)

Organism: Homo sapiens
Source: ChEA3 tissue library, lymphatic
Content: genes co-expressed with the factor in samples of this tissue

Co-expressed genes (300):
DNAJC5, RASIP1, STK40, KLF16, AP5B1, PANK2, FOXK1, FOXF2, DSTYK, HPS6, TOR4A, TRIM25, KLHL21, IL6R, HOXD4, ZBTB7A, CCNY, EXTL3, NACC2, MAPK14, SLC36A1, SLC49A4, CHST15, TMEM170B, SEMA6B,
SLC35E1, NUS1P1, DYSF, SAP30L, GATAD2A, RAB31, SPOCD1, ANKRD34A, MTHFR, MEGF8, RP11-514O12.4, GPR157, RP11-177C12.1, NPM1P33, RNF24, CDSN, GAS2L1, IFITM10, LRFN3, PGPEP1L, MCEMP1, AGBL3, RP11-212P7.1, ABC13-47656900H15.1, AC069368.3,
KLHL2P1, RP4-778K6.1, RP11-39C10.1, XXYLT1, BTBD19, KIAA0513, PLK2, AC006014.8, LLNLF-173C4.1, HNRNPA3P4, TP53I3, UCK2, RP11-438L7.3, MXRA5Y, MTND5P24, CDC42BPB, PLEKHA3P1, SMIM1, WIZP1, MICALL1, XXBAC-BPG541D20.6, RPL7P32, RP11-488C13.1, AC005488.11, SYNJ2,
XXBAC-BCX360G3.2, XXBAC-BPG554J19.2, G6PC2, SYS1-DBNDD2, SAC3D1, TAGLN2P1, PPP1R14D, KRT8P48, RAB1C, RSPH4A, GCLM, UST, TCEA1P4, IGF2R, CCNJ, TP53I11, ACTN1, URAHP, FSD2, RP11-104G3.7, SCARF1, EFL1P1, SETP5, IGF1R, KLC1,
PPM1F, TPD52L2, CH17-64J14.4, RAB3D, DIXDC1, CRK, STRN4, ERLIN1, ATRN, AC007229.3, TBC1D16, LIPN, MEPCE, TMEM107, ERVFRD-3, NFAM1, ZSWIM6, SOS2, LMTK2, PAFAH1B1, ECE1, C3orf70, FAM171A1, KREMEN1, IRS2,
ASB1, SYN3, ZNF516, POMT2, ATP8A2P2, IMPDH1, MAPK7, GAS2, NPM1P14, ARHGEF11, RBSN, RUSC2, CAMKK2, ANKRD33B, ASPDH, SASH1, C1orf52, RANBP1, DNAAF9, TRO, SRC, ZFAND3, UBE4B, REM2, NAMPTP1,
DKC1, MRPL37P1, PGR, SLC16A12, GPR141, SIK2, MLLT1, WDR37, TMEM127, WSCD1, CPOX, TECPR2, RPL5P4, TRIO, CRIPTOP6, NIFKP4, ZBTB39, A3GALT2, UBTD1, WIPI2, YIPF6, C19orf48P, SNX7, RP11-290L1.4, IQSEC2,
PLPPR3, BOK, TPRG1L, USP32, SCAND3, BMP2, FBXW2, TMC5, GNA11, AGO4, SEC14L1, RP11-326A19.5, CCDC74BP1, PRSS27, HSPG2, LRP10, NES, RABGGTB, TRIM65, HPSE, ASB18, COLGALT1, RP11-564P9.1, KLHL2, ARHGAP23,
RLIMP2, RP11-708H21.1, GPR107, ACSL1, OR5AK4P, TRAM2, RACK1, FLOT2, VN1R2, RASGRP4, MPP4, HTT, ICMT, KIRREL1, HRH4, CERK, NAA50, NDUFS7, MERTK, PGPEP1, DOK7, SPAST, PGAM1P1, EXD1, DORIP1,
LPGAT1, LAMB1, PGAP6, DOCK6, DNAJC25, TREM1, RPS7P11, CSKMT, PHB2, KPNA4, PGLYRP1, WBP1L, MGAT4B, SCUBE2, EEF1A1P5, ZDHHC18, EMC3-AS1, PDXP, GLT1D1, MTCO1P2, TMED7-TICAM2, CDC5L, AC004980.7, PTAFR, NACC1,
ACP2, AFG2B, GRK5, N4BP1, PGF, TMEM158, TMEM185B, RP11-578F21.10, ABL1, SAV1, GAS7, LLNLF-173C4.2, TP53INP2, LINC02693, LRFN4, RP11-701H24.9, CFAP157, PLPP2, TSEN34, HES7, SH3RF3, GPR153, IGLV1-36, MSS51, SEMA3F,
GALNT17, IL10RB, STAG3L1, MTF1, NR2C2, KDELR3, LRRC8A, STX11, COL4A6, ARHGEF17, NOL9, FOXO4, ZDHHC5, IP6K1, RAB6B, HIPK3, EID2, ENG, LLGL1, AGRN, C11orf91, ATP11C, AGPAT3, PSTK, RP11-47G4.1
